GO term: Golgi apparatus
Species: Dictyostelium discoideum
Database: Gene Ontology annotations
Description: A membrane-bound cytoplasmic organelle of the endomembrane system that further processes the core oligosaccharides (e.g. N-glycans) added to proteins in the endoplasmic reticulum and packages them into membrane-bound vesicles. The Golgi apparatus operates at the intersection of the secretory, lysosomal, and endocytic pathways.
Identifier: GO:0005794
Synonyms: Golgi complex
Parent terms: is a intracellular membrane-bounded organelle; part of cytoplasm; part of endomembrane system
Child terms with annotated genes: Golgi membrane (97); GARP complex (6); cis-Golgi network (5); COG complex (9); COPI vesicle coat (11); clathrin coat of trans-Golgi network vesicle (8); exomer complex (1); Ric1-Rgp1 guanyl-nucleotide exchange factor complex (2); Golgi apparatus subcompartment (64); TRAPPII protein complex (8); TRAPPIII protein complex (5)
Aspect: cellular component
Evidence codes: IBA biological aspect of ancestor; IDA direct assay; IEA electronic annotation; ISS sequence or structural similarity; TAS traceable author statement

Genes annotated directly (21):
- copB (adaptin N-terminal domain-containing protein): located in, IDA PMID:10887966
- kil1 (hypothetical protein): located in, TAS PMID:36416195
- ftcd (hypothetical protein): located in, ISS; IEA
- cln3 (Batten's disease protein Cln3 family protein): is active in, IBA | located in, IDA PMID:28365442
- ampA (adhesion modulation protein A): colocalizes with, IDA PMID:23126556
- pitB (hypothetical protein): located in, IDA PMID:10769190; IEA
- arfA (ADP-ribosylation factor): located in, IDA PMID:21179207; IEA
- atg9 (autophagy protein 9): located in, IDA PMID:20070309
- DDB_G0269332 (cation diffusion facilitator family protein): is active in, IBA | located in, IDA PMID:30404827
- gnt2 (GlcNAc transferase): located in, TAS PMID:14551185
- comA (actin binding protein): is active in, IDA PMID:8408201 | located in, IDA PMID:15186508
- exoc3 (exocyst complex subunit 3): located in, ISS; IEA
- gol (hypothetical protein): is active in, IBA | located in, IDA PMID:11229601
- racH (Rho GTPase): part of, IDA PMID:17004322
- vps54 (vacuolar protein sorting 54 family protein): located in, ISS; IEA
- mmgt (TMEM32 family protein): located in, ISS
- pitA (hypothetical protein): located in, IDA PMID:10769190; IEA
- vilA (hypothetical protein): located in, IDA PMID:12857859
- DDB_G0282067 (cation diffusion facilitator family protein): located in, IDA PMID:30404827
- DDB_G0291141 (cation diffusion facilitator family protein): is active in, IBA | located in, IDA PMID:30404827
- DDB_G0268928 (phosphoesterase, PA-phosphatase related-family protein): located in, IDA PMID:39286488

Genes annotated directly: is active in, IBA (91):
arfrp1, arrC, cnrC, cog1, DDB_G0269982, DDB_G0270208, DDB_G0270232, DDB_G0270282, DDB_G0270564, DDB_G0271912, DDB_G0272174, DDB_G0272746, DDB_G0273477, DDB_G0273557, DDB_G0274251, DDB_G0274515, DDB_G0274677, DDB_G0274679, DDB_G0274681, DDB_G0274685, DDB_G0274739, DDB_G0275423, DDB_G0275747, DDB_G0275765, DDB_G0276017,
DDB_G0276489, DDB_G0276567, DDB_G0276997, DDB_G0278227, DDB_G0278239, DDB_G0279091, DDB_G0279395, DDB_G0279547, DDB_G0280329, DDB_G0281137, DDB_G0281351, DDB_G0281353, DDB_G0281891, DDB_G0283039, DDB_G0283285, DDB_G0284603, DDB_G0284857, DDB_G0285365, DDB_G0285943, DDB_G0286487, DDB_G0289185, DDB_G0289943, DDB_G0290253, DDB_G0291203, DDB_G0291350,
DDB_G0292332, DDB_G0292524, DDB_G0292830, DDB_G0293712, DDB_G0293930, empA, empB, empC, gnt3, gnt4, gpt1, mbtps1, prafA, prafB, psmG1, rab11A, rab18, rab1A, rab1B, rab1C, rab1D, rab1E, rab2A, rab2B, rab6,
rabA, rabC, rabF1-1, rabF1-2, rabQ, rabS, rabU, rabW, rabY, rsmM, selk, sort1, tmem167, vti1A, vti1B, ykt6

Genes annotated directly: located in, IEA (59):
- ap1b1 (adaptor-related protein complex 1, beta 1 subunit)
- ap1g1 (AP-1 complex gamma 1 subunit)
- ap1s1 (adapter-related protein complex 1 sigma 1B subunit)
- ap1s2 (sigma adaptin)
- ap4b1 (adaptor-related protein complex 4, beta 1 subunit)
- ap4e1 (adaptin N-terminal domain-containing protein)
- ap4s1 (adapter-related protein complex 4 sigma 1 subunit)
- apm1 (clathrin-adaptor medium chain AP-1)
- apm4 (clathrin-adaptor medium chain AP-4)
- arrD (ADP-ribosylation factor-related)
- arrF (ADP-ribosylation factor-related)
- arrH (ADP-ribosylation factor-related)
- arrJ (ADP-ribosylation factor-related)
- arrK (ADP-ribosylation factor-related)
- culC (cullin C)
- DDB_G0273467 (hypothetical protein)
- DDB_G0273579 (hypothetical protein)
- DDB_G0274803 (hypothetical protein)
- DDB_G0275331 (hypothetical protein)
- DDB_G0278643 (hypothetical protein)
- DDB_G0278709 (hypothetical protein)
- DDB_G0279489 (hypothetical protein)
- DDB_G0285823 (peptidase M28 domain-containing protein)
- DDB_G0285901 (Vps53-like domain-containing protein)
- DDB_G0288371 (Golgi phosphoprotein 3 family protein)
- DDB_G0289891 (hypothetical protein)
- ergic3 (endoplasmic reticulum-golgi intermediate compartment protein 3)
- fut1 (hypothetical protein)
- fut10 (hypothetical protein)
- fut11 (LamG-like jellyroll fold domain-containing protein)
- fut2 (hypothetical protein)
- fut3 (hypothetical protein)
- fut4 (hypothetical protein)
- fut5 (hypothetical protein)
- fut6 (hypothetical protein)
- fut7 (hypothetical protein)
- fut9 (hypothetical protein)
- grp94 (heat shock protein Hsp90 family protein)
- modA (alpha-glucosidase II)
- pitC (phosphatidylinositol transfer protein)
- pitD (phosphatidylinositol transfer protein)
- rab24 (Rab GTPase)
- rab32A (Rab GTPase)
- rab32B (Rab GTPase)
- syn10 (hypothetical protein)
- syn16A (t-SNARE family protein)
- syn16B (t-SNARE family protein)
- syn6 (hypothetical protein)
- trappc10-1 (trafficking protein particle complex subunit 10)
- trappc10-2 (trafficking protein particle complex subunit 10)
- trappc2 (trafficking protein particle complex subunit 2)
- trappc3 (trafficking protein particle complex subunit 3)
- vamp7A (longin domain-containing protein)
- vamp7B (longin domain-containing protein)
- vps45 (Sec1-like family protein)
- vps52A (Vps52 / Sac2 family protein)
- vps52B (Vps52 / Sac2 family protein)
- vps52C (Vps52 / Sac2 family protein)
- yipf5 (Yip1 domain-containing protein)

Genes annotated directly: is active in, IBA | located in, IEA (6):
arl1, DDB_G0268452, DDB_G0271088, DDB_G0274785, grpA, yipf1

Further genes annotated to more specific terms (123):
DDB_G0268754, DDB_G0287763, DDB_G0293444, DDB_G0291374, DDB_G0290221, sarB, kdelr, mrrA, DDB_G0279731, cog6, DDB_G0276625, DG1122, sec24, gnt9, DDB_G0289571, tmem115, DDB_G0271664, copA, syn5, DDB_G0279493, trappc4, DDB_G0275061, DDB_G0281627, cog7, DDB_G0274261,
DDB_G0269600, cog5, DDB_G0270284, psenen, atp9b, apm3, DDB_G0292320, DDB_G0281693, DDB_G0279059, DDB_G0284391, DDB_G0282873, DDB_G0293128, DDB_G0292682, sec23, DDB_G0288929, DDB_G0270238, DDB_G0293086, DDB_G0287319, DDB_G0285839, DDB_G0269942, DDB_G0292610, copE, scdA, sac1, trappc2l,
psenB, copB2, copG, arrL, DDB_G0292918, DDB_G0304561, DDB_G0286699, DDB_G0284763, pmpA, DDB_G0278979, DDB_G0280993, DDB_G0288293, DDB_G0268702, DDB_G0283271, DDB_G0269602, syn7B, DDB_G0286735, DDB_G0283831, rab32C, DDB_G0293284, DDB_G0279477, DDB_G0288009, DDB_G0285677, clc, spiA,
grlJ, cog4, DDB_G0283855, DDB_G0293628, DDB_G0282433, DDB_G0292148, gnt11, DDB_G0278631, psenA, gnt10, tstD, DDB_G0293106, DDB_G0269368, abpD, sarA, DDB_G0287509, DDB_G0271968, DDB_G0277007, nsfA, cog3, cog2, DDB_G0283177, rer1, DDB_G0293498, nramp1,
DDB_G0283229, rab14, golt1, DDB_G0281401, scfd1, DDB_G0276319, copZ1, DDB_G0271388, DDB_G0268320, chcA, DDB_G0284393, DDB_G0287445, DDB_G0283011, DDB_G0269062, DDB_G0289755, yipf6, ap3b-1, DDB_G0277747, ap3b-2, arl5, DDB_G0286703, DDB_G0292506, DDB_G0284395
